# ABC-type putrescine transporter activity

Organism: Rattus norvegicus
Source: Gene Ontology annotations
Aspect: molecular function
Evidence codes: IEA electronic annotation; ISO sequence orthology

Catalysis of the reaction: putrescine(out) + ATP + H2O = putrescine(in) + ADP + phosphate + H+.

Genes annotated directly (1):
- Atp13a3 (ATPase 13A3): enables, IEA; ISO

Identifier: GO:0015594
Parent terms: is a ABC-type polyamine transporter activity; is a putrescine transmembrane transporter activity
